# BT-483

Organism: Homo sapiens
Source: Harmonizome dataset COSMIC Cell Line Gene Mutation Profiles
Set type: cell line
Association: gene-cell line associations by mutation of gene in cell line
Measurement: gene mutation by data aggregation

Genes (661):
KCNH7, ING1, CROT, KIF5A, CCDC18, CBLB, TP53, RYR3, TAS2R9, PHF13, SIGLEC6, RECQL4, COL6A2, PLCB4, CRISPLD1, GLDN, FHDC1, MOCOS, EXOC5, WDFY3, ARHGAP36, TEX14, PRUNE2, PYROXD1, KIF14,
KRT81, YIF1A, ITIH4, THAP1, PCDH17, MAP4K1, CLEC3A, NACA, SSU72, CHD1L, TRIP11, KIAA1671, ADCY1, RRP8, NFX1, NIP7, POLR3E, RTKN, NIBAN3, THADA, MACF1, EYA2, TPCN1, RIDA, RBBP7,
MANEAL, LRRC55, TXNRD2, ABCB11, FLT1, CEP68, TCOF1, ST7, DNAH7, CYCS, NLRP9, EXO1, CYP2C8, MDC1, L3MBTL4, CEP83, NCOR1, CNTN2, ZNF236, NELFA, FANCF, DST, PDPR, RO60, ATP8A2,
GOLGA6A, KANK1, EHD2, WHRN, FGF2, CYP4A11, DCC, RELN, OR6B3, CD40, NXF3, EHMT1, RPL14, SRRM2, TWIST1, TSPEAR, SAV1, SPRR1B, HEATR5A, OR8B2, ATP12A, FNIP2, LCE1B, NPAS4, DDHD2,
POR, OR2V1, NOX1, RNF34, MGA, SLC44A5, DOCK1, PRMT9, OBSCN, ZNF808, SLC17A2, LHX3, MTBP, TYMP, RAC3, LGI3, BTG4, NAALADL2, RIPOR2, DDX21, PRDM15, KCNJ5, ANXA4, FOXL2, RXRG,
HYDIN, ASNS, KIF17, MFAP4, CTNNBL1, ARB2A, KNTC1, ST3GAL6, CDC42BPA, OR10X1, MAGEC1, CCDC125, ASH1L, GSTCD, STK39, KCNC4, WIPI1, MAP6, TNN, U2AF2, CACNA1H, LEFTY2, CAPN2, WNT11, FAM89B,
PDE6H, MYOM2, METTL14, TM6SF1, NDUFS1, TMTC4, IRS4, MORC1, VIRMA, OR4C15, OR9G1, ECPAS, MUC12, ZNF721, PTPRZ1, SRP54, S100Z, NF1, KRT6A, CADM4, STAG3, AGL, ANAPC2, IWS1, DHX9,
FARP2, SLC13A4, STEAP1B, LEF1, CACNA1G, TBC1D19, SPEF2, CARD11, NOTCH1, XIRP2, CDS2, TAF5, SSTR2, NUF2, CHSY1, PLXNA2, LRRC66, ITGA1, KIAA2013, ABCA5, ZNF814, FBN1, CENPT, TFAP2B, KIFAP3,
TREM2, KIN, ERCC6L, CRNKL1, CPSF4L, FAT2, SLC6A4, TRIM62, FRS3, UBE2C, GARS1, RREB1, NTNG1, PCDHB8, ERN2, IGSF22, MYH13, GJA5, TBC1D25, NRXN2, MINK1, KCNK5, GFI1, HDLBP, TP53BP1,
CACNG4, SAMD9, ZNF285, RBM5, RABGAP1, OTUD4, CPNE4, CSHL1, RPL4, SLC26A5, SETBP1, FBXO32, ITGAD, NSUN4, GFUS, CHRNA4, UNC13C, PCDHGA3, ZFHX4, USP6, SYNJ2, IGSF3, CDC7, ABCA10, SYCP1,
IRF6, PROX2, DPH5, COLGALT2, SNX18, FAM184A, TTC28, WNK2, NFATC2IP, IFT172, ITLN1, CACNA1A, COL27A1, LAMA3, MYCBPAP, ACACB, CSN2, EIF1AD, CCNE2, BRWD1, UBN2, CANX, PLEKHA8, ZFAT, NEXN,
RCSD1, IMPA1, AMIGO2, KLHL3, SERPINC1, CELSR1, CCDC157, DENND4A, TRAPPC2B, SLC38A2, ZBTB20, AARS1, SF3B4, EPB41L4A, GALNT2, FREM2, JSRP1, UBE2S, TOMM20L, HECW1, CABS1, CYP27B1, RORC, TSNARE1, PRB1,
PIK3CA, ANKRD18B, GFM1, SLC16A12, APBB1IP, PDZRN3, CEP350, HLA-DMA, TTC27, ASPSCR1, CCDC116, FANCL, AKT3, COX7B2, TERT, MYO3B, PCSK2, POLR3K, COLQ, ZNF248, DPAGT1, DBT, PSMB5, ARHGAP27, PIGO,
PDE3A, ARV1, RIN2, CD68, ST6GALNAC2, ZNF286A, XYLB, TAF3, RPL23, SF1, IER5, PPP2R2B, TNPO3, PLEKHA6, TOB1, TTN, TSPAN19, TMEM237, FLT4, ZNF77, SLC22A11, IGSF5, SEC24A, GATA3, TMEM94,
SNX21, RIC8A, DRC1, NLRC5, DDX20, PUS7L, GARIN4, EYA4, ZBTB7B, KCNIP1, ZNF229, VPS13B, TBL1X, FKBPL, UBXN1, TSPAN8, NCAPD2, TTC9B, OVCH1, FIG4, CNTN4, TRIP12, VSIG10, INTS8, F2,
CFAP65, RHPN2, RSL1D1, SPATA2L, EPX, UGT1A4, TMEM214, TMEM63B, ZNF669, HEXD, ADAM11, RBM3, DZIP1L, CDHR5, AKAP6, MTR, PHACTR1, SORBS2, SLC26A8, SCAND3, CXCL11, RPGRIP1L, HELZ, OR5AS1, RGPD4,
YIF1B, SUN1, MYORG, TKTL2, COL6A1, NAT1, PPFIBP2, ASPM, TENM4, PNPLA8, FGF11, ZNF713, REL, NSD1, PMPCB, GPR85, ARSD, ZC3H7B, TRIM56, CDH22, CHAF1A, NOMO1, AXDND1, TRMT5, BMP5,
EPSTI1, CPT1B, LILRB1, ATG2B, BIRC6, OR6N2, CNN3, PRPH2, GRK1, TAF1B, MTFR1, PAMR1, DIP2B, LRRC45, RABGAP1L, SH3BP5L, PBRM1, ADAMTS19, UQCRC1, ZDBF2, NAB1, ZNF616, OR1J2, SIAH2, KLHL40,
NTN4, ASZ1, SLCO5A1, EPPK1, GAPDHS, MAGEB3, ABCG4, METTL17, TLR7, CHD8, RUVBL2, SAE1, ADAMTSL2, EPM2A, DNAH14, MYO7B, DARS2, TNNI2, ERCC3, SERPINB12, CA9, GP6, MTMR1, ZNF365, UBL4A,
ACTG1, CHD9, SUSD5, IQSEC1, DCLK2, IRF4, CHD7, BOC, MPP4, UCHL3, KIAA0753, INF2, MYO16, DPM1, FHOD1, POP1, CBLIF, CTNNA2, STMN3, TNFSF8, LAG3, HPSE, NFKBIZ, PKHD1, ADAM32,
HSP90B1, MPHOSPH8, PDZD4, PRDX3, NHS, RCOR1, SLC20A2, CPNE7, ELMO1, PDE4C, CDYL, PPP1R18, DOCK2, ZNF708, CACNA1I, CACNA1F, KRT83, GRAMD1C, CEP164, TTBK2, FCHO1, LIG4, NLRC3, SYNRG, KIF26B,
TUT1, SSX1, PLK3, PEAR1, TRIM25, SEMA3E, BRD3, MBOAT4, MBD6, TMEM175, COX6B1P3, SPINK5, RAB6B, NOL6, PLCD4, TMEM47, MYH4, GADD45GIP1, DRC7, RIOX2, HERC2, ZC3H4, ATG7, TPSAB1, AARS2,
ATXN1, XAB2, PLK1, DNAJC16, STAU1, TPTE, KDM6B, SCN5A, UGGT1, AEBP1, TMPRSS2, MOGAT3, ZNF274, SPG7, MUC17, SLC39A7, CELSR3, APC, LRP1B, MAF1, POLE, NET1, PAK4, NTAN1, CEP162,
ST6GALNAC4, EIF2S2, OR6B2, SEPTIN14, PHACTR2, NOXA1, BICDL2, ANO5, FLNB, USP4, NWD1, NDUFV2, EPB41L3, PPIP5K2, TBC1D30, COL22A1, TUT7, ZNF592, OR14C36, TRRAP, PDIA2, EBF3, SCN8A, FAM47C, ANKRD18A,
NR1H2, ZFP28, KRTAP12-2, ANKRD28, ZIM3, RNF17, OAF, GLB1, TSKS, UFC1, IL12A, ACE, HIP1, ZNF737, FRAS1, WT1, POLA2, NCOR2, SETDB1, RRAS, BAIAP3, PMFBP1, PPP1R42, GRID2IP, GNAQ,
SDK2, MIA2, TREML1, NXPE2, MAP4, ABCC3, TTC5, SMG9, IL4I1, COL1A1, ITIH5, ASIC3, PKHD1L1, AMOTL1, PYCR3, ARHGAP30, MDN1, GALNT17, PAN2, PCK1, TTI1, UBE4B, ALDH16A1, OR10Q1, HLA-C,
PHF14, DTX3, WBP4, CERS2, STAG2, LIMK1, MPHOSPH9, FRMPD3, TOP1MT, UPF1, UTP20
